# choroid diseases; macular degeneration; peripheral vascular diseases

Organism: Homo sapiens
Source: Harmonizome dataset GAD Gene-Disease Associations
Set type: disease
Association: gene-disease associations curated from genetic association studies
Measurement: genetic association by data aggregation from genome-wide association and other genetic association studies

disease cluster belonging to disease group vision (Genetic Association Database)

Genes (7):
ARMS2 C2 CFB CFH HTRA1 NELFE SKIC2
